Organism: Candida tropicalis MYA-3404
Source: Gene Ontology annotations
Aspect: biological process
Evidence codes: IEA electronic annotation

Genes annotated directly (3):
- TERT (Tertp): acts upstream of or within, IEA
- EST3 (telomerase subunit): acts upstream of or within, IEA
- EST1 (Est1p): acts upstream of or within, IEA

GO term: telomere maintenance via telomerase
The maintenance of proper telomeric length by the addition of telomeric repeats by telomerase.
Identifier: GO:0007004
Synonyms: telomerase-dependent telomere maintenance
Parent terms: is a RNA-templated DNA biosynthetic process; is a telomere maintenance via telomere lengthening
